Compound: PH-011685
Species: Homo sapiens
Database: DGIdb

Targets (6):
- ALDH1A1 (aldehyde dehydrogenase 1 family member A1): DTC
- ALOX15 (arachidonate 15-lipoxygenase): DTC
- CYP3A4 (cytochrome P450 family 3 subfamily A member 4): DTC
- MAPK1 (mitogen-activated protein kinase 1): DTC
- MAPT (microtubule associated protein tau): DTC
- VDR (vitamin D receptor): DTC
